MICU1 (Homo sapiens): relations recorded in curated interaction databases

MICU1 interacts with AARS1 (IntAct/BioGRID) [PMID 27173435]; ACAD8 (HPRD) [PMID 10235267]; ACTR2 (HPRD) [PMID 11721045]; ACTR3 (HPRD) [PMID 11721045]; AFG3L2 (BioGRID) [PMID 33961781]; AIFM1 (IntAct/BioGRID) [PMID 29568061, 34079125]; AKAP1 (BioGRID) [PMID 34079125]; ANGEL1 (IntAct/BioGRID) [PMID 28514442, 33961781]; APEX1 (BioGRID) [PMID 28986522]; APOO (BioGRID) [PMID 32877691]; APP (BioGRID) [PMID 21832049]; ARL10 (IntAct/BioGRID) [PMID 28514442, 33961781]; ARPC1B (HPRD) [PMID 11721045, 11741539]; ARPC3 (HPRD) [PMID 11721045]; ARPC5 (HPRD) [PMID 11721045]; ATP2A1 (BioGRID) [PMID 33961781]; AURKB (IntAct/BioGRID) [PMID 27173435]; BABAM1 (IntAct/BioGRID) [PMID 19615732]; CACNG3 (HPRD) [PMID 11162547, 11721045]; CD79A (IntAct/BioGRID) [PMID 28514442, 33961781]; CD79B (IntAct/BioGRID) [PMID 28514442]; CDH5 (IntAct/BioGRID) [PMID 28514442, 33961781]; CENPA (BioGRID) [PMID 34079125]; CFTR (IntAct) [PMID 36012204]; CHCHD4 (IntAct) [PMID 26387864].
MICU1 interacts with COQ9 (BioGRID) [PMID 27499296]; CORO1B (HPRD) [PMID 16027158]; COX14 (IntAct/BioGRID) [PMID 29568061]; COX4I1 (BioGRID) [PMID 34079125]; CPVL (BioGRID) [PMID 26186194]; CUL3 (BioGRID) [PMID 35563538]; CXCR4 (BioGRID) [PMID 33961781]; DCAF11 (IntAct/BioGRID) [PMID 28514442]; DCAF8L2 (BioGRID) [PMID 33961781]; DIABLO (BioGRID) [PMID 32877691]; DNAJC30 (BioGRID) [PMID 33957083]; DOCK5 (IntAct/BioGRID) [PMID 28514442]; EIF2B5 (BioGRID) [PMID 33961781]; ESR1 (IntAct/BioGRID) [PMID 31527615]; ESR2 (BioGRID) [PMID 29509190]; FAM131B (IntAct/BioGRID) [PMID 28514442]; GPN3 (IntAct/BioGRID) [PMID 28514442, 33961781]; HNF4A (BIND) [PMID 14988562]; HNRNPL (BioGRID) [PMID 28611215]; IMMP1L (IntAct/BioGRID) [PMID 31617661]; IMMP2L (IntAct/BioGRID) [PMID 31617661]; IRAK1 (IntAct/BioGRID) [PMID 32707033]; KLHL22 (IntAct/BioGRID) [PMID 28514442, 33961781]; LACTB (IntAct/BioGRID) [PMID 31617661]; MAGEA1 (BioGRID) [PMID 26186194].
MICU1 interacts with MAGEA8 (BioGRID) [PMID 33961781]; MCU (IntAct/DIP/BioGRID) [PMID 21685886, 23101630, 23178883, 26387864, 30638448, 32494073]; MED1 (HPRD) [PMID 10235267]; MED12 (HPRD) [PMID 10235267]; MED13 (HPRD) [PMID 10235267]; MED14 (HPRD) [PMID 10235267]; MED15 (HPRD) [PMID 10235267]; MED23 (HPRD) [PMID 10235267]; MED25 (HPRD) [PMID 10235267]; MED6 (HPRD) [PMID 10235267]; MED8 (HPRD) [PMID 10235267]; MICU2 (IntAct/BioGRID) [PMID 26186194, 26387864, 28514442, 30638448, 32494073, 33961781]; MICU3 (IntAct/BioGRID) [PMID 28514442, 33961781]; NRAS (IntAct) [PMID 34591642]; OGT (BioGRID) [PMID 32994395]; OMA1 (IntAct/BioGRID) [PMID 31617661]; PARL (IntAct/BioGRID) [PMID 31617661]; PCDHB11 (IntAct/BioGRID) [PMID 28514442, 33961781]; PDHA1 (BioGRID) [PMID 34079125]; PHB2 (BioGRID) [PMID 34079125]; PKD1L2 (BioGRID) [PMID 33961781]; PLEKHA4 (BioGRID) [PMID 31091453]; PPP1R15A (IntAct) [PMID 29109149]; PRKN (BioGRID) [PMID 30242232]; PRNP (BioGRID) [PMID 36543142].
MICU1 interacts with RANBP6 (IntAct/BioGRID) [PMID 28514442]; RIPK4 (IntAct) [PMID 35914814]; RLN1 (BioGRID) [PMID 33961781]; SFXN1 (IntAct/BioGRID) [PMID 29568061, 34079125]; SLC18A1 (BioGRID) [PMID 26186194]; SLC25A12 (BioGRID) [PMID 32877691]; SLC25A51 (BioGRID) [PMID 32877691]; SLC39A12 (IntAct/BioGRID) [PMID 28514442, 33961781]; SLX4 (IntAct) [PMID 19596235]; SMDT1 (IntAct) [PMID 32494073]; SQSTM1 (IntAct) [PMID 20562859]; SV2A (BioGRID) [PMID 33961781]; TAF1 (BIND) [PMID 12808131]; TBC1D22A (IntAct/BioGRID) [PMID 26186194, 28514442, 33961781]; TEX19 (BioGRID) [PMID 33961781]; THUMPD3 (IntAct/BioGRID) [PMID 28514442, 33961781]; TRIM44 (IntAct/BioGRID) [PMID 28514442, 33961781]; TRIM67 (BioGRID) [PMID 36215168]; TUBA1B (IntAct/BioGRID) [PMID 28514442, 33961781]; ZCCHC10 (BioGRID) [PMID 33961781]; ZRANB1 (BioGRID) [PMID 35944360].
MICU1 is in a complex with MCU (IntAct/CORUM) [PMID 14681455, 24231807, 24514027, 31533452, 31862210, 32093523 and 2 more]; MCUB (IntAct/CORUM) [PMID 14681455, 24231807, 31533452, 32093523, 32315830]; MICU2 (IntAct/CORUM) [PMID 14681455, 24231807, 31533452, 32093523, 32315830, 32494073]; MICU3 (IntAct) [PMID 14681455, 31862210, 32315830]; SMDT1 (IntAct/CORUM) [PMID 14681455, 24231807, 24514027, 31533452, 31862210, 32093523 and 2 more].